Organism: Caenorhabditis elegans
Source: Alliance of Genome Resources curated wild-type expression

Genes expressed here (3):
- hlh-2 (Helix-loop-helix protein hlh-2): (Nematoda Life Stage, immunohistochemistry) PMID:9187144
- egl-18 (Putative transcription factor egl-18): (Nematoda Life Stage, in situ reporter) PMID:11532911
- elt-6 (Transcription factor elt-6): (Nematoda Life Stage, in situ reporter) PMID:11532911

Structure: ABarapapa
embryonic cell
Identifier: WBbt:0006644
Parent terms: is a embryonic cell
